Organism: Danio rerio
Source: FishEnrichr library GO Biological Process GeneRIF
Set type: genes linked to the term through PubMed papers that mention both

Genes (14):
192346, dixdc1a, eaf1, eaf2, hoxc9a, mapk14a, notch1a, nr3c1, pias4a, pitpnaa, ptf1a, rab5aa, stab2, wnt4

Gene list: negative regulation of DNA recombination (GO:0045910)
